Organism: Xenopus tropicalis
Source: Alliance of Genome Resources disease annotations
Evidence codes: IEA electronic annotation

Associated genes (1):
- cited2 (Cbp/p300-interacting transactivator, with Glu/Asp rich carboxy-terminal domain, 2): implicated via orthology, IEA based on CITED2 (Hsa)

Disease: atrial heart septal defect 8
An atrial heart septal defect that has material basis in heterozygous mutation in the CITED2 gene on chromosome 6q23.3.
Identifier: DOID:0110113
Synonyms: ASD8; atrial septal defect 8
Parent terms: is a autosomal dominant disease; is a atrial heart septal defect
